Organism: Mus musculus
Source: Enrichr library Allen Brain Atlas
Set type: genes expressed above or below the brain average in a brain structure
Resource: http://www.brain-map.org/

Up-regulated or higher (301):
Grp, Abca1, Abca12, Abca9, Abcc8, Ackr5, Acsm5, Adam20, Adamtsl1, Adcy10, Adgrf4, Aldh1a2, Aldob, Amn, Angptl3, Ap1g2, Ap1m2, Apoc4, Aqp8, Arhgap28, Arr3, Arsi, Art1, Asb1, Asf1a,
Atp2c1, Barx1, Bcas1, Bche, Bnc2, Boll, Bst1, Btc, C11ORF94, C15ORF40, C16ORF70, C16ORF78, C1ORF185, C1ORF194, C1ORF52, C3ORF67, C5ORF46, C8ORF76, Calcrl, Caprin2, Ccdc27, Ccn1, Ccr2, Ccr8, Cd14,
Cd209b, Cd300a, Cd3d, Cdc14b, Cdh19, Cel, Cfl2, Chsy1, Ciao2a, Cip2a, Ckmt2, Clec10a, Cnot6, Col1a1, Col1a2, Colec12, Cop1, CSHL1, Cst8, Ctrc, CYP3A7, Dcaf6, Dclre1c, Ddx4, Diaph3,
Dkk1, Dmrt1, Dmrt3, Dnaaf4, Dpy19l4, Dpys, Dtna, Dynlt5, Edn1, Eepd1, Efemp1, Efna2, Egfl8, Eif3l, Ell3, Eng, Eras, Erich1, Fam110c, Fam180a, Fam72a, Fam89a, Fcgrt, Fcrl1, Fgf5,
Fhl5, Fignl1, Foxd1, Gask1b, Gbp6, Gcm1, Ggn, Gjb6, Gli2, Gpc5, Gpr141, Gpr15, Grn, Grpel2, Grtp1, Gys2, Gzmk, Hdac10, Heph, Hephl1, Hes3, Higd1c, Hipk4, Hp, Hrh4,
Iapp, Igf2, Ighmbp2, Ikzf4, Il12rb2, Il18r1, Il1r1, Il1rl1, Il24, Il2ra, Ildr1, Irf7, Irx4, Itga11, Itgb2, Itgb7, Itm2a, Katna1, Kctd19, KIAA1751, Knl1, Krt8, Lat, Nrl, Lipm,
LOC102723899, Loxl4, Lrig3, Lrrc19, Ly6g6d, Ly86, Mad2l1, Mad2l1bp, Magee2, Mbtd1, Mfng, Mgp, Micall2, Atr, Mmp10, Mms22l, Myl9, Myocd, Myom1, Nedd1, Nemp2, Neu4, Nfkbil1, Nfyc, Nid1,
Nid2, Nlrc5, Nop58, Notch3, Nr1h3, Nr1h4, Nr2e3, Nt5c2, Nup42, Nxnl2, Nxt2, Nyx, Olfml3, Or13a1, Or1m1, Or4d5, Or51f2, Or52i2, OR8H1, Otop3, Ovca2, Pabpc4l, Parp10, Pask, Pax3,
Pfn4, Phex, Phgdh, Pign, Pnma3, Prdm6, Prf1, Prkag3, Prmt7, Prpf4, Pth2r, Rab44, Rfesd, Rnase9, Rnaseh2b, Rnf135, Zfp36, Rpe65, Rpp40, Rps27l, Scarf1, Sdr9c7, Selenbp1, Sema3d, Sema3f,
Serpinb13, Serpinb7, Serpinh1, Sh2d1a, Slain2, Slc13a3, Slc16a3, Slc22a8, Slc30a1, Slc38a11, Slc43a1, Slc6a12, Slc6a13, Slc6a20b, Sntg2, Snx4, Socs4, Sparc, Spint4, Srgap1, St3gal6, Stil, Stk33, Stoml3, Styxl2,
Susd5, Sypl2, Sytl3, Taar9, Tacc3, Tgfb1, Thoc1, Tifa, Tirap, Tll1, Tlr3, Tmem232, Tmem240, Tmprss11d, Tnfrsf1a, Tomm40l, Trim68, Trim8, Triml1, Txk, Ube2l6, Ugt1a1, UGT1A4, Ugt3a1, Unc13c,
Unc45b, Vcam1, Vps18, Vsig2, Vtn, Vwf, Wdsub1, Wnt3a, Wtip, Ybey, Ywhaz, Zbtb6, Zc3h7b, Zfp580, Zfp583, Zfp691, Zfp711, Zfyve19, Zfyve26, Zkscan17, Zmat1, ZNF334, ZNF35, ZNF627, ZNF780B,
Zpld1

Down-regulated or lower (300):
Xirp2, Lin7c, Chmp3, Utp14a, Lin28b, Gins1, C12ORF45, Hmgxb3, Eif2s1, Prpf18, C1ORF74, Cspp1, C22ORF23, Fam170a, Nt5dc1, Rd3, Krtcap2, Ubxn6, Tmem121, Dusp9, Srd5a3, C20ORF96, Top3a, Dram1, Snapc2,
Ipo5, Creb3, Prok2, Psma5, Bckdk, Asb14, Il36a, Rev3l, Ift81, B3gat3, Lmf1, Uso1, Plekhm1, Irf8, Capn3, Dlgap5, Tcp11l1, Thada, ZNF3, Ddx18, Ift27, Sirt4, Retreg1, Lin52, Adamts6,
C15ORF57, Etfdh, Purg, Slc10a1, Tmc4, Tbc1d10c, Atoh8, Tmem185a, Nudt18, Ebpl, Plaat5, Lgr5, Golgb1, Cxcl16, Synj2bp, Med10, Ndufa7, Fhad1, Matcap1, Katnal2, Exoc7, Rala, Pdcd6, Tor2a, Kcnq5,
Gatad1, Ccl17, Fam53c, Lemd3, Wdpcp, Mob3a, Tmed3, Tonsl, Hsd17b10, Snx13, Idua, Alkbh1, TAS2R41, Uck1, Scn7a, Exosc4, Lcor, Dmbx1, Tmco6, Tada2b, Slc33a1, Ripk3, Dnajb7, Ccdc97, Psmd13,
Dach2, Birc5, Cln6, Ly6g6c, Mcts1, Ppcdc, Gnb3, H2ac15, Hoxb3, Gucy1b1, Art4, Stard3nl, Chrna2, Rpl30, Mgarp, Kctd20, Ralb, Trub1, Pak1ip1, Slc7a5, Rida, Slc6a15, Eef1e1, Trim27, TNFRSF10A,
Med18, Bbs5, Syce1, Pnpo, Fsd2, Nsun6, Cdc14a, Nucb2, Cmpk1, Klhl15, Brca2, Ankrd61, Mospd2, Entpd5, Rnf38, Ptgs2, Fkbp11, Wnt8a, Armcx5, Htt, Fastkd2, Cyth1, Bpnt2, Pex6, Asf1b,
Vhl, Gns, Itfg2, OR1S1, Hectd3, Slc25a31, Crybg2, Cela2a, C10ORF128, Ttc27, Rrp12, Snrpb2, Nit2, Tmem186, Aaas, Ebi3, Nrg4, Tcta, Prss50, Fam117a, Riox2, Ghrh, Ankrd13d, Depdc7, Nme2,
Mrps23, Ddx47, Acvr1, Aplf, Prap1, Cep295nl, Dnaja4, Phb1, Cryba4, Eif2b4, Morn1, Rpl35, Zfp146, Brip1, Veph1, Spmap2, Usp47, Mier3, C12ORF65, Lpcat1, Aknad1, Gimap4, Msh5, Stk3, Tmem209,
Slc22a16, Mrps25, Mettl14, Lrrc8d, Trarg1, Riiad1, C16ORF86, Slc5a9, Ccndbp1, Thoc5, Galnt2, Efhd2, Ankrd39, Gpha2, Qtgal, Ccdc122, Ark2c, Fndc5, Efna5, Krt84, Junb, Polr2a, Tlx2, Cyp2u1, Specc1l,
Qrich1, Mier2, Ostm1, Yars2, Noxo1, Smu1, Tex261, Hoxb1, Trim24, Wdr74, Arl6, Apom, Ppp1r15b, Cep55, Cpne3, Onecut1, Cdca7, Xkr5, Mrpl9, Hmbs, Dnajb4, Aarsd1, Alpk2, Cables1, Tigd3,
Srl, Slc35b1, Srr, Taf6, Mgam, Thsd1, Or4n5, Syt5, Actl6a, Prkab1, Gc, Zfp879, Casc3, Mfsd12, Fcna, Obscn, Slc61a1, Kif5c, Fam117b, Nagk, Utp25, Dld, Ppp1r2, Ube2q2, Auh,
Msh4, Zmym2, Trim39, ZNF208, Zc3h8, Slc17a2, Fabp3, Actbl2, Cyb561d2, Dedd2, Babam2, H1f2, Zfp628, Pigf, Dnaaf5, Rps17, Copz1, Ddx21, Golga5, Lsm10, Apobr, Lsm3, Plbd2, Rbbp9, Mettl9

Gene set: subbrachial nucleus, rostral part
